positive regulation of voltage-gated potassium channel activity involved in ventricular cardiac muscle cell action potential repolarization (GO:1903762)
Homo sapiens, miEAA, GO Annotations mature

microRNAs (1):
- hsa-miR-1-3p
